Organism: Homo sapiens
Source: Harmonizome dataset Allen Brain Atlas Prenatal Human Brain Tissue Gene Expression Profiles
Set type: tissue
Association: gene-tissue associations by differential expression of gene across tissues
Measurement: gene expression by microarray

High expression (1639):
SH2D4B, OR2A12, AVPR1A, SEPHS2, MFHAS1, ARSK, NSUN6, MBD5, GALNT2, TSC1, GABRA4, RPL6, IL15, CDK5RAP1, COLEC10, ZNF706, PPP2R2D, SOS1, ZFYVE1, NOB1, FN3KRP, FAM32A, TTLL2, DDX41, EOLA1,
OSGIN1, PRPSAP2, GNL2, CHUK, TG, METTL3, ADGRL3, PLEKHA3, XRCC5, EHMT1, POLR3C, PCDH10, CREB3, EIF1B, ERCC3, RBBP5, RAB7A, BECN1, CYP2D6, CHMP7, CDC16, RPL3P2, XTBD1, OR4A15, TNPO3,
TUT7, NLRP2, PSME3IP1, ZNF34, BUD31, CTNNBL1, PPME1, GCKR, SETD4, ICA1L, KANSL2, SLC17A3, RPL4, VPS45, GPR35, MARK3, HIRA, STRADB, NHSL1, CSRNP2, PPP4R1L, TBP, MFSD6L, ASXL3, CARS1,
ZNF454, ADCY8, TRAFD1, UGT2B15, CALM1, HNRNPAB, ZMAT2, SETP10, DUSP12, PSMC1P4, EHBP1, MCPH1, DIP2A, CIBAR1, NKIRAS2, SBF2, LEO1, ZMYND19, LOC171391, NUP42, VPS26B, KIAA1191, DBIL5P, EDC3, ALKBH1,
ZSCAN9, SNRK, TAS2R31, ZNF461, ASB8, PARL, CATSPER4, FSAF1, FNIP1, COPG2, HARBI1, CYTH2, CHCHD4, SCYL1, CHRNB1, USP10, TTC9C, UCK1, KARS1, EIF2S1, NUP88, ZNF346, TRIM16L, ZNF2, SDHAF2,
C12orf43, MTRR, LINC00526, PFDN2, C6orf62, TBC1D20, THOC5, GTF2H1, BZW1, RBFA, NARF, ARPC4, GDI2, DDX56, KLHL22, NCOR1, MGC16142, ODF4, MPHOSPH10, ZNF18, ARPC5, NPC1L1, TMEM69, TMEM183A, LSM14B,
BTBD10, ALAS1, PEX5, SNRNP40, DGUOK, PELO, CHMP4A, SMG8, MLLT11, RRAS2, ARFGEF3, INTS12, PAK1IP1, LUC7L, PMS2P4, GALE, RSL1D1, CNOT4, PGD, LOC100133211, GARS1, DNAJC28, CCT2, SLC71A1, PTPRO,
ZNF329, SCN4A, RTF1, CHMP6, SEBOX, FGF22, POLR3F, SETSIP, SLC2A3P1, PCDHB13, CCDC136, BLOC1S4, ZNF622, NDUFA10, UBE2QL1, UTP4, BEND5, PRMT2, NCOA4, RBM4, DNAAF2, ECD, C9orf78, OR5M8, SUPT20H,
PRPF3, PCDHB10, POLB, THRB, KAT5, DDX19B, C1orf174, FAM120B, RBL2, ST7, PQBP1, YAE1, AKTIP, TEKT2, HAND1, ADCY2, IQSEC1, PPAN-P2RY11, LRRC31, OR8U9, TBC1D30, CYP2F1, PMS2, WDR45, KRTAP22-1,
PSMA5, RBM4B, RBMY1A3P, PSMD13, UQCRC2, ELMO1, LOC643923, TMEM135, ART3, PSMC1P9, XRN2, FBXL5, SMARCB1, AP2M1, PDAP1, AKT1, ATP5F1A, LINC02914, PABPC4, LOC387820, OR10G3, KCNQ5, RSU1, LINC00470, EXO5,
LOC100130746, MBTD1, ZNF239, LINC01191, TOP6BL, TMEM169, ARPC3, FLJ42393, HDAC8, KYNU, ZNF821, CHMP2A, SCGB2B2, PXT1, CAV1, DPM2, SCAMP1-AS1, AP1M1, SERINC3, LTV1, CDC37, SACK1E, ABCA11P, MYT1L, RDH11,
REXO4, GPR21, TCL1B, DENND4A, METTL2A, FRMD4B, CAV3, ABCF2, CNOT6L, AMELY, BSDC1, C1QBP, RNF8, DTX2P1-UPK3BP1-PMS2P11, UNC119, PCDHB1, SV2A, LINC00602, APOA5, COPG1, NIPSNAP1, COLGALT2, PRKAB1, LNX2, SBDSP1,
VMP1, NSFL1C, TANGO2, FRG1, TMEM92, ARRB1, TRAF6, TRAP1, BTAF1, UGT2B11, ZNF121, C12orf71, DNAH1, CSRP1, PTDSS2, LRRC8B, ARFIP2, MRM3, ZNF281, DNAJC8, STMN1, GREM2, RPL7L1, SEMG1, DHX38,
UBE2D1, AZIN1, ATP8A2, ARHGAP15, TOP1P1, MTERF2, SLC35B1, ATP6V1E1, BCAS4, TAGLN3, MTCL3, DENND6B, TAPT1, SMS, MORF4L2, LRCH1, CWC25, GPN1, OS9, LSM1, CCZ1, GTF2B, DIP2C, LOC391722, GORASP2,
EIF5, VPS72, COPS5, JAKMIP2, OR10AD1, ING4, COPE, FN3K, GTF3C2, TXNRD1, RP9, CFAP20, SNAP25, AUP1, SLC25A19, ARMCX6, INPP1, ZNF211, LOC100131510, YKT6, R3HDM4, GTPBP4, OR2M1P, RAB11A, ADAMTS16,
TRIM64EP, RTF2, MAGEA9, FBXO21, UBE2Q2, OR52L1, AKAP7, SLC5A4, SH3RF3, MRPL24, LOC145783, VIRMA, LIN52, TAFAZZIN, ABCA1, PIP4K2A, TUBB4A, STYXL1, SNAPC5, CRK, KRTAP3-2, CUL1, PRPF19, DLG2, CAPN7,
ZNF589, COMMD7, ACTR3BP2, MRPL40, SSR1, GPATCH1, SLC39A5, HEXD, NKAIN2, FAM220A, SNAPC3, TXNDC15, LEFTY2, C1orf50, ZNF32, TRPV5, PDE6D, PMS2P2, RUNDC3A, VMA22, ZNF836, GLYCTK, FBXO44, ATOSB, SS18L2,
REPS1, UTP6, SLC60A2, PRMT1, PART1, AP1AR, SRR, ZFP57, IDH3B, NOMO2, TMEM203, LIG3, TTC17, PACRGL, TTF1, AKR1C3, SFXN4, PSMB7, ERAL1, CCDC169, NDUFS2, WNK3, ALKBH8, MIGA1, SMDT1,
OGG1, SLCO3A1, LOC202181, NUDT10, UCKL1, PPP1R14C, HMG20A, BID, CS, SLN, TTC27, TOX3, SCG3, JTB, TM2D3, OR6K2, FAM149A, UIMC1, ZNF407-AS1, TOP1P2, DUOX2, TIMM44, TMEM179, TTI2, GRAMD1A,
CLVS1, LRRTM2, LINC01102, PGBD2, EEF1A1P12, SPATA18, PKNOX2, H1-8, PPP2CA, GNAQ, FMNL2, CASTOR3P, OTOR, GNB5, YWHAE, NAIP, CANT1, ZNF200, WDR86, DAZAP2, CAPNS1, AP4B1, ANKZF1, CCDC124, WDR82,
C8orf44, ILF3-DT, CLINT1, RNF25, SENP3, SLC35H1, MCTP1, SKIC2, GDAP1L1, ZDHHC6, DUS4L, PI4KA, SIRAL1, SP4, NUB1, GPR15, CRSP8P, RNF170, TTI1, TOMM6, SAP30BP, CENPBD1P, R3HCC1L, EIF2B1, ZNF385D,
PAF1, ZNF345, MYL12B, OSER1, TRMT61B, ZNF823, SLC66A1, WRNIP1, ZNF503-AS1, LOC441268, MARCKSL1, EPRS1, DBNL, ELL2, SC5D, TMEM198, LENG1, MED27, RUSC1, ELMOD1, COTL1, MTCH1, MTFR1L, AP4M1, ODC1,
ZNF830, SEPTIN5, DOCK7, BMERB1, ZNF639, IPO5P1, KLHDC3, GRPEL1, LRRFIP1, NDUFAB1, PREB, SLC25A44, ADRM1, RNF152, MED6, TSG101, MED19, DUS2, TSEN15, DCTN3, PSMF1, FER, LRRC30, PSMC2, EIF2S2,
PPP3CC, ANAPC1, TMEM86A, POLD2, SCAF4, SPDYE3, PTP4A1, B4GALT7, TOR1A, CDC123, SNAP29, AP4E1, MAMLD1, TMEM62, SH3GL1, LRRC8D, LOC642661, IRGM, IMPG2, GNE, SMAP1, VTA1, RPRM, PPP5C, PPP1R7,
MMACHC, PNO1, NARS1, YRDC, ZNF343, MIEN1, CAPRIN1, INO80E, ZNF280A, RPUSD2, ZNF696, LOC493754, ZNF350, UGT2B17, AGAP9, HDGFL3, ATF2, NDUFV2, CAV2, BCS1L, PSMB3, TUFM, DDX23, NDUFAF2, IL17A,
LOC441528, MROH2A, HSF2, AKNAD1, DAAM1, ORC5, NSUN3, BFAR, TRAPPC4, SNIP1, DDX24, TRIM39, MFAP3, DHX32, UBE2J2, GPR19, BRIX1, TMEM50A, AHSA1, CNEP1R1, RNF187, SH3BP5L, DPPA5, GNPAT, SIAH3,
LPAL2, PAFAH1B2, WDR45B, VPS4A, LOC284600, TTLL11, TINF2, DDX49, MLF2, SLC46A3, BRMS1, CNOT9, CDC23, ZNF597, CTDSPL, SARAF, FLAD1, OSGEPL1, PRPSAP1, PTCD2, VPS33B, USP21, DCTN5, THUMPD3, MRPL20,
SLC25A11, YBX1, YWHAEP5, LMO4, KDM1A, SETMAR, WDPCP, WHR1, LGSN, CNTD1, DDX5, ARRDC1-AS1, MAGED2, CAP1, UVRAG, TIMM22, MTG1, EPB41, PELI3, LOC283861, MACO1, MED8, ACTR3, OR52B4, RBBP7,
PPA1, ANKRD13D, GAFA1, TOM1, MZF1, LINC01003, ZNF513, HS3ST1, MAPK12, NOP2, VCP, RAB3IL1, ACTR3B, SPAG7, CSNK1A1L, AKAP8L, LINC01521, ARPC2, TSHR, TCEAL2, GPS1, SPRING1, MXD1, POLL, EIF4H,
MED13, NDUFAF5, EPS8L3, MC3R, MIPEP, STIP1, GRIK2, TRAPPC11, LOC401777, ERGIC3, ZFTRAF1, TTLL1, RANBP9, BCL7B, CHSY1, POLR3D, RNF185, TRPC4AP, CDC5L, SET, SCML2, TBCK, TRIM16, COPS3, TOMM34,
MEGF11, PIN4, KDM1B, AP1G1, ACTR8, ZNF277, ZNF738, ZC3H14, PRR13P3, ITGA9, WDCP, RMND5B, RXFP4, DPYSL3, TADA2A, CSRNP3, DCSTAMP, CRMP1, GLRX3, L2HGDH, LOC100132147, LRRFIP2, NFS1, GOSR2, CCDC142,
SIN3B, PIN1P1, FRA10AC1, PLEKHO1, SLC25A26, CCDC154, GAL3ST4, IKZF5, CEP63, TMEM222, TOPBP1, LOC220729, CYP7A1, PFDN1, EXOSC5, C18ORF21, ZNF287, TAF7, MAPRE3, ATRN, REG1CP, SLC25A4, TADA2B, CLMP, G6PD,
USP24, PRXL2A, ZNF37BP, PTCH2, CLK2P1, ZBED10P, ARIH1, TAS2R41, IRS2, ARHGDIA, GNAO1-AS1, ZNF653, TXLNA, SLC25A38, PSMD5, UCK2, ZKSCAN3, SLC26A1, GNAI3, SFXN1, FTO, OPN1MW, RRP12, XPO6, ATP5F1C,
CCDC71L, ATP5MJ, DEDD, BEX4, CCNG2, GTF2F1, UBE2L6, SAMHD1, ATG13, SLC4A1AP, MOK, MARCHF5, PMS2P3, CIRSR, TPM3P9, YBX3, GPS2, RAD50, PSD, KIR3DL1, CNTN3, MIOS, CEACAM7, SARS1, PMPCB,
ZNF620, CCM2, MYD88, EIF2A, EPS15, MAP10, SH3GL3, AKR1C1, MARS1, ARPC3P3, SULF2, HARS1, RXYLT1, AP5M1, CES1, ST3GAL3, TRIAP1, TAAR2, LYPD6B, IK, DUSP26, GNG2, DDX42, LOC645181, BRF2,
MPI, TAAR8, MAPKAPK5-AS1, WDR33, CSNK1A1P1, CLEC16A, RSAD1, FAM225B, NPFFR1, M6PR, CAB39L, IMP3, CDK16, CDKN2B, GART, ARCN1, TMUB2, PRSS22, SF3B5, SHOC2, PALMD, MAP3K4, ESYT2, OR10R2, TMEM9B,
LOC729313, SELENOS, BTNL9, CCDC107, RPS8, PROX2, ARHGDIB, FZD4, MED10, CCZ1B, TRANK1, TRAPPC3, OSBPL2, MAGEF1, GOLGA7B, TCP1, SNRPB2, CTIF, TSR3, TSSC4, RBM6, ACTL6B, NUDT3, ARL2BP, KCNJ6,
CDK7, GOLGA5, GAK, TSPAN1, UBQLN4, BRINP3, PLCXD2, PCDHB7, MRPL16, LTAP1, LOC400684, VIPAS39, PCDHB9, LOC729859, FAM76B, VSTM2L, NME6, CCT3, YJU2, ARF1, NPY1R, DCAF6, TTC36, NAGK, EIF3C,
WASHC2C, RALY, KCNV1, LOC645195, MRPL18, LPCAT1, CPNE8, DDA1, MRFAP1L1, MACROD2, ZNF428, NKPD1, ADRB1, TMEM71, FHL1, PGBD5, EBAG9, POU3F3, UFC1, TOR1B, ANAPC5, ZNF318, RPAIN, XPO7, CIBAR1P2,
TMEM11, GLRA2, KCTD7, DEFB104A, CACNG7, DPF1, IMMT, CAND2, EWSR1, YIPF3, ZNF417, DPP3, MPHOSPH8, IWS1, WDR5, PNPLA5, EIF3J, SUN2, NRBF2, DPYSL4, MRM1, DRG1, EPS8, PMS2P5, RNF113A,
ACTR1A, JRK, CHMP1B, CDH11, ATP5MF, PSTK, CUEDC2, NCBP2AS2, ANKRD44, SDF2, HIGD1C, ZEB2, PSMA7, KHDRBS3, SUCLG1, TXNL4B, TTC23L, APBB1, KDM5C, MAD2L1BP, CCR2, HHLA1, PRR23A, LRRC49, GET3,
SRP54, ANO10, EPC2, MRPS2, SLC22A14, SDHA, SNX4, SMYD5, MRPL32, ZNF77, EIF3LP3, TMEM198B, IFRD1, TOMM40, KPLCE, SLC25A17, RCAN1, KRABD2, TIMM17B, ACAT1, TIGD5, PLA2G2A, NGDN, BASP1-AS1, SLX9P1,
TFPT, PREP, ZNF883, PIGU, ADD2, EIF3I, RNF150, FAM217B, PAPSS1, BCL6, PDE4D, ELAC1, PPP2R3B, PCDHB8, ILKAP, SLC7A6, NCS1, EGLN2, NHP2, LCMT2, COX10, SLC11A2, SIAH2, ADPRS, OR5D14,
DLEU7, DCX, UBA1, PCYT1B, MPND, AK1, ADO, UTP18, CORO1B, ME3, TUBGCP2, NAPA, TRHR, THAP11, OR6Q1, TTC1, NOL4L, EXOC2, EIF3B, C8orf33, TAS2R43, EIF2B4, NOP16, TTC24, CSRP2,
C9orf152, ZNF154, NRF1, PKIG, PGAM1P8, GPAT4, NPLOC4, ARHGEF9, CDIPT, DHPS, PSMC3, GATB, CEACAM16, SLC39A6, USE1, TOP2B, FAM221A, ALKBH4, RNPS1, TSEN2, RBM24, LACTBL1, SHF, NOL11, POLR1D,
ZNF655, NEDD8, TERF2, LOC284837, DEPDC5, EEF2, BRME1, LOC388882, RUNX2, PPIAP31, LDB1, LOC148413, LYRM1, CEP19, LINC01530, ZCCHC2, PCSK7, PRSS23, LOC100294033, NLRP6, ACSL1, CD2BP2, UBAP2L, JPT1, DPY19L2,
PROM2, OR8J3, DUSP4, CSNK2A1, SNUPN, L3MBTL4, MTERF1, LYSMD2, TECTA, PUM3, MGA, MORN4, AFG3L2, MRPS31, MAF1, OR2F1, TIMM23, DHX30, NDUFS3, TBK1, PRMT8, ZNF827, MTO1, GOLT1B, VSX2,
RBFOX2, LOC100130331, KRABD4, KPNA3, NAA60, PCDH11X, AOAH, HIVEP2, PCF11, LTO1, CLEC10A, ARFGAP3, GTF2E2, FLJ32742, POR, PABPC3, SURF6, GNAI1, SPIN3, PI4K2A, ACAA1, ZUP1, PRDX2, PIGS, SOX4,
GRAMD4, SUGP1, KCNC2, BNIP1, PHB2, RPL31P11, NCBP3, ZDHHC18, PGK2, AGK, TMEM70, VPS8, ZNF397, RRP1, ZCCHC8, MIIP, SCAMP3, BTN3A1, ETV3, INTS10, C17orf58, DDX18, RMC1, UQCC6, TXNIP,
RBM48, GFOD2, ROGDI, SLC29A2, CBLB, OR1A2, SMIM8, PPP1R21, GLRB, DUOXA2, PLK2, ZNF519, MRRF, ANAPC15, CYBC1, IFNLR1, LOC728673, LOC647030, EID2, TRAPPC9, ZNF709, SELENOH, RABL2A, TRIM8, SPRY2,
EHMT2, INTS4P1, KDM6B, LSR, CSKMT, MLST8, SLBP, CDC34, COX6A1, MPZL1, NCOA1, CHSY3, BRSK1, CNPY2, FGF12, POU3F1, ACTB, LOC283588, UBXN6, UBE2I, STGC3, SNAP47, KLHDC2, THAP4, GMPR2,
RNF144A, SIRT7, ACLY, HARS2, LMBRD2, LNX1, RPS3A, LY6G5B, C12orf42, NANS, DDX47, ZMAT5, ZNF585A, TMEM200C, ZNF418, ZBTB17, CRAMP1, PNPLA7, MRPS23, NRG3, HINFP, DDX6, LOC554206, CTNNA1, BCL2L15,
PIK3CB, EXOC3, NEU2, VRK3, MUS81, TOMM20, PKD1P1, KRTAP13-2, RNF121, LINC01098, PARP2, PSMB4, ECSIT, THAP3, TSEN54, RIC8A, CLP1, ADCY3, PPP1CA, ZBTB8B, POLR1A, SEPTIN7P2, COQ8B, DYNLT2, CHKB,
ARV1, SUPT16H, NOL12, NAV3, CCDC62, PRKAG1, PRM1, CTSD, STX4, CPNE6, HDAC3, RNF166, STAG3L2, SBDS, ACOXL, HTR3B, RAB2B, MDH2, CSGALNACT2, GMFB, TBC1D22B, DYDC2, GOT2, ALKBH5, AUTS2,
PSEN1, MAGI3, LOC389705, CFL1, EGFEM1P, PGLYRP2, SRD5A1, OR10A6, MED18, FAM228B, RPL15, BOLA1, IFT20, NLRP4, NCAM1, PTX3, PPIAL4A, MBIP, RIOK1, CTBP1-DT, MEN1, MAK16, ZNF793, SSR4P1, CYP4Z2P,
RPL36AL, BRI3BP, KLHL26, OPN1LW, CHN2, TKT, PTPN4, LINC02210, GNL3, IGBP1, CNOT10, LOC649294, POLR2E, ATG101, SLX1A, TENT5A, EEF1G, ENOX1, PWP2, NAT8B, PPM1F, RUVBL2, IL7, FAM161B, AKR1C4,
BAG1, CHST12, TAF6, BCLAF1, TMIGD2, FLOT1, GATC, DNAJC2, CDC42SE2, NSDHL, FFAR3, PCGF6, NTN4, TOR2A, RPL32P3, ZFAND2A, PTCHD4, NIT1, ZNF665, CACTIN, ENTPD4, STRN3, HPF1, LOC100287590, TMC2,
GRK6, WDR46, HDAC6, CCNK, PRRC1, PPP2R1A, VSIG2, BRD9, ELP3, ATP5MC1, FURIN, CD2, DGAT1, ACTL7A, RAD17, HEBP2, TRAPPC2B, ZFC3H1, EXOC7, RNF180, AP2B1, PRKCSH, SPRYD4, LRRC69, CNIH3,
USP5, PICK1, CCDC32, EIF2B2, PET100, EIF4A1P4, NEDD9, WDR74, ZFP91, SEC24C, TRUB2, TCP10L, DMWD, EPM2A, SRP14, FKTN, NAT14, OSBPL9, ULBP2, FNIP2, GTF3A, TOR3A, CD3D, ERI3, MED26,
OR8B3, ZNF599, DOP1B, CRBN, NSG2, OR7C2, CFAP100, KRTAP5-11, UBE2E1, ANK3, TSR2, FAM218A, ZSCAN16, PPP1R14B, ADAMTS14, DAZAP1, PSMC1, CRCP, UBE2Q1, GNPDA2, NKRF, ALDH1A3, LIPE, CNTN4, ANKRD20A7P,
MARCHF8, CCNI, STX7, COQ3, PLG, LOC100507530, INPP5K, ALKBH3, CLPSL1, ZNF583, KRT33A, UGT1A9, IGSF3, MYOC, TUBB, TRMT2B, SEC13, LMBR1L, HECW1, LOC100130815, GAPDHS, EIF2B5, BEX2, HDAC11, ZNF285,
EIF4A1, LOC442517, FAM131B, POTEKP, BTBD16, GNB1, ATG4C, RP1L1, EIPR1, RERGL, RUNX1T1, STAMBP, IL12RB1, RORB, EPS15L1, PSMD9, ACOT8, VPS29, LOC284242, FEZ1, SLC35A1, AKR1B1, HHLA2, GPM6A, IP6K2,
PIAS4, DUSP11, PTGER4, DOLK, DIABLO, BYSL, FBXL20, FSCN3, TMEM25, OSCAR, KBTBD2, RAB6C, OR10H1, SLC9A2, GGT2P, RUFY2, HSPA8, MIR137HG, JMJD7, TMEFF1, RFX3, ZNF333, NRBP1, MUC12, CDPF1,
CSNK1E, TRABD2A, RHOXF2, ARF6, SGF29, AGAP3, DLL4, UBA3, SNX30, ZNF254, CACNB3, MICAL3, CNOT8, FIBP, ATP5F1B, PALB2, KRTAP1-4, PLPP6, KISS1, TMEM234, TBPL1, CRYBB2, C11orf71, GLRX, GNPNAT1,
KAT8, RPN2, VLDLR, PDCD11, SEPTIN3, SLC30A2, MTRF1L, MPG, C1orf74, VDAC3, RPS5, SMG1, LOC283788, ERICH1, GLOD4, RNASEK, TMED9, NFKBIE, BIN3, PGK1, DPP9, KCNF1, JPH2, SF3B2, EIF3L,
EFHB, CSDE1, RNF24, FUS, PA2G4, PDXDC2P, PITHD1, CCT7, KCTD14, CITED2, NCOR1P1, ARMCX1, GBA2, DNHD1

Set: lateral orbital frontal cortex (area 12/47)
